# inclusion body myopathy and brain white matter abnormalities

Organism: Xenopus tropicalis
Source: Alliance of Genome Resources disease annotations
Evidence codes: IEA electronic annotation

An inclusion body myopathy with Paget disease of bone and frontotemporal dementia that is characterized by proximal limb girdle muscle weakness affecting the lower and upper limbs and resulting in gait difficulties and scapular winging and that has material basis in heterozygous mutation in the ANXA11 gene on chromosome 10q22.

Associated genes (1):
- anxa11 (annexin A11): implicated via orthology, IEA based on ANXA11 (Hsa)

Identifier: DOID:0081121
Synonyms: IBMWMA; MSP6; multisystem proteinopathy 6
Parent terms: is a autosomal dominant disease; is a inclusion body myopathy with Paget disease of bone and frontotemporal dementia; is a Leukoencephalopathies
